SSBP4
Homo sapiens, miEAA, NPInter mature

microRNAs (29):
hsa-miR-3151-5p hsa-miR-330-3p hsa-miR-3163 hsa-miR-4298 hsa-miR-16-1-3p hsa-miR-497-3p hsa-miR-125b-5p hsa-miR-503-3p hsa-miR-744-3p hsa-miR-924 hsa-miR-224-3p hsa-miR-593-3p hsa-miR-502-3p hsa-miR-125a-3p hsa-miR-3202 hsa-miR-423-5p hsa-miR-3133 hsa-miR-195-3p hsa-miR-491-3p hsa-miR-326 hsa-miR-1302 hsa-miR-15b-5p hsa-miR-103a-2-5p hsa-miR-424-5p hsa-miR-4314
hsa-miR-3184-3p hsa-miR-296-3p hsa-miR-522-3p hsa-miR-22-3p
